CHD1 (chromodomain helicase DNA binding protein 1) (part 1 of 6)
Homo sapiens, GTRD 20.06

Method: at least one ChIP-seq meta-cluster of the factor in the promoter, -1000 to +100 bp from the transcription start site

Bound genes (17102):
A1BG, A1BG-AS1, A2M-AS1, AAAS, AACS, AACSP1, AADACP1, AADAT, AAGAB, AAK1, AAMDC, AAMP, AANAT, AAR2, AARD, AARS1, AARS2, AARSD1, AASDH, AASDHPPT, AATF, ABALON, ABCA1, ABCA11P, ABCA15P,
ABCA17P, ABCA2, ABCA4, ABCA6, ABCA7, ABCA8, ABCA9, ABCB10, ABCB4, ABCB6, ABCB7, ABCB8, ABCB9, ABCC10, ABCC11, ABCC3, ABCC4, ABCC5, ABCC8, ABCC9, ABCD1, ABCD3, ABCE1, ABCF1, ABCF2,
ABCF2P2, ABCF3, ABHD11, ABHD12, ABHD12B, ABHD13, ABHD14A, ABHD14A-ACY1, ABHD14B, ABHD15, ABHD16A, ABHD17B, ABHD18, ABHD2, ABHD3, ABHD4, ABHD5, ABHD6, ABI1, ABI2, ABITRAM, ABL1, ABL2, ABLIM1, ABLIM2,
ABO, ABR, ABRACL, ABRAXAS2, ABT1, ABTB1, ABTB2, ABTB3, AC001226.1, AC002094.4, AC002310.2, AC002310.4, AC002456.1, AC002470.1, AC003101.2, AC003102.1, AC003685.1, AC003986.1, AC003986.2, AC003991.1, AC004053.1, AC004148.1, AC004156.1, AC004160.1, AC004257.1,
AC004466.2, AC004471.1, AC004528.2, AC004771.3, AC004771.4, AC004775.1, AC004803.1, AC004825.2, AC004839.2, AC004854.2, AC004870.2, AC004875.1, AC004895.1, AC004908.2, AC004917.1, AC005005.3, AC005013.1, AC005014.2, AC005224.1, AC005229.4, AC005256.1, AC005288.1, AC005324.5, AC005332.1, AC005332.4,
AC005339.1, AC005342.1, AC005381.1, AC005387.2, AC005486.1, AC005520.5, AC005523.1, AC005537.1, AC005540.1, AC005606.2, AC005609.2, AC005614.1, AC005625.1, AC005696.1, AC005746.2, AC005759.1, AC005779.2, AC005785.1, AC005786.2, AC005828.3, AC005828.4, AC005837.4, AC005899.8, AC005920.1, AC005920.3,
AC005921.2, AC005972.1, AC005972.3, AC006026.3, AC006058.3, AC006116.9, AC006148.1, AC006150.1, AC006157.1, AC006213.2, AC006238.1, AC006299.1, AC006441.3, AC006449.6, AC006483.2, AC006504.7, AC006511.4, AC006581.2, AC006947.1, AC006974.2, AC007001.1, AC007029.1, AC007218.1, AC007228.1, AC007250.1,
AC007375.3, AC007384.1, AC007405.3, AC007493.2, AC007495.1, AC007563.2, AC007656.2, AC007663.3, AC007663.4, AC007686.3, AC007834.1, AC007879.2, AC007879.3, AC007881.3, AC007950.2, AC008060.2, AC008083.3, AC008115.1, AC008115.3, AC008269.2, AC008406.3, AC008443.3, AC008443.4, AC008494.3, AC008522.1,
AC008543.3, AC008543.5, AC008567.2, AC008569.1, AC008572.1, AC008592.2, AC008608.2, AC008622.2, AC008655.2, AC008667.1, AC008686.1, AC008735.2, AC008738.1, AC008738.5, AC008750.5, AC008760.2, AC008763.1, AC008764.6, AC008764.7, AC008808.1, AC008840.1, AC008870.1, AC008875.1, AC008897.2, AC008897.3,
AC008937.1, AC009053.2, AC009061.1, AC009065.1, AC009086.2, AC009088.2, AC009093.6, AC009097.2, AC009097.4, AC009107.1, AC009118.2, AC009126.1, AC009133.2, AC009133.4, AC009145.3, AC009148.1, AC009163.7, AC009309.1, AC009403.2, AC009487.1, AC009487.3, AC009495.3, AC009505.1, AC009560.1, AC009570.1,
AC009630.3, AC009812.1, AC009831.1, AC009951.5, AC009961.1, AC010198.1, AC010223.1, AC010271.2, AC010273.2, AC010319.3, AC010320.1, AC010327.5, AC010333.3, AC010336.1, AC010336.2, AC010504.1, AC010525.1, AC010536.2, AC010542.2, AC010624.2, AC010632.1, AC010654.1, AC010719.1, AC010729.2, AC010735.2,
AC010761.1, AC010761.2, AC010761.3, AC010761.4, AC010761.5, AC010761.6, AC010857.1, AC010894.3, AC010913.1, AC010980.1, AC010997.3, AC010997.5, AC011373.1, AC011374.1, AC011389.2, AC011445.2, AC011466.1, AC011468.5, AC011473.2, AC011481.1, AC011495.3, AC011498.1, AC011500.3, AC011510.1, AC011595.2,
AC011773.1, AC011815.1, AC011825.2, AC011901.1, AC012065.3, AC012150.1, AC012306.2, AC012313.7, AC012313.9, AC012358.3, AC012368.1, AC012508.1, AC012531.1, AC012574.1, AC012615.5, AC012676.3, AC013394.1, AC013403.2, AC013472.2, AC013565.3, AC013731.1, AC015574.1, AC015712.7, AC015795.1, AC015802.4,
AC015813.1, AC015813.4, AC015818.2, AC015849.2, AC015871.4, AC015912.3, AC015917.2, AC015936.2, AC016027.1, AC016257.1, AC016382.1, AC016383.1, AC016405.2, AC016526.4, AC016700.3, AC016735.1, AC016738.1, AC016773.1, AC016831.1, AC016877.3, AC016999.1, AC017002.1, AC017083.1, AC017100.1, AC017104.1,
AC017104.3, AC018553.2, AC018653.1, AC018680.1, AC018690.1, AC018695.4, AC018730.1, AC018761.2, AC018767.2, AC018904.2, AC018926.2, AC019131.1, AC019211.1, AC020558.1, AC020659.2, AC020663.2, AC020765.2, AC020910.5, AC020914.1, AC020922.4, AC020934.2, AC020978.4, AC020978.5, AC021016.3, AC021087.4,
AC021242.3, AC021382.1, AC021483.2, AC022098.2, AC022098.4, AC022113.1, AC022182.1, AC022201.2, AC022364.1, AC022431.1, AC022509.3, AC022535.1, AC022613.2, AC022916.1, AC022966.1, AC022973.4, AC023115.1, AC023137.1, AC023310.4, AC023389.1, AC023509.3, AC023790.2, AC024267.6, AC024451.4, AC024575.1,
AC024651.2, AC024909.1, AC025162.2, AC025176.1, AC025257.1, AC025262.1, AC025265.2, AC025280.2, AC025287.2, AC025437.4, AC025442.1, AC025580.3, AC025754.1, AC025766.1, AC026191.1, AC026202.2, AC026202.3, AC026368.1, AC026464.2, AC026471.1, AC026495.1, AC026691.1, AC026803.2, AC027031.1, AC027031.2,
AC027117.1, AC027307.3, AC027601.3, AC027644.3, AC027682.4, AC027682.6, AC027807.2, AC032011.1, AC034102.3, AC034102.6, AC034187.1, AC034198.2, AC039056.2, AC040904.1, AC040914.1, AC044849.1, AC048341.2, AC051619.7, AC051619.8, AC051649.1, AC053503.5, AC055811.3, AC061961.1, AC062015.1, AC063977.6,
AC064799.2, AC064801.1, AC064836.3, AC067750.1, AC067817.2, AC067930.1, AC068025.1, AC068135.2, AC068205.2, AC068389.2, AC068418.1, AC068473.5, AC068580.1, AC068724.1, AC068790.6, AC068831.6, AC068987.2, AC069148.1, AC069185.1, AC069213.1, AC069234.5, AC069285.2, AC073046.1, AC073071.1, AC073263.2,
AC073314.1, AC073389.1, AC073508.3, AC073842.2, AC073896.4, AC073957.1, AC074032.1, AC074044.1, AC074138.1, AC074212.1, AC074286.1, AC078802.1, AC078842.2, AC078846.1, AC078880.3, AC078883.2, AC078909.1, AC078929.1, AC079174.1, AC079305.1, AC079305.3, AC079313.2, AC079336.1, AC079447.1, AC079610.1,
AC079790.1, AC079834.2, AC080013.5, AC080075.1, AC080188.1, AC083841.3, AC083843.2, AC083864.1, AC083880.1, AC084018.2, AC084036.1, AC084211.1, AC084398.2, AC084809.1, AC084824.5, AC084864.1, AC087164.1, AC087190.2, AC087239.1, AC087276.2, AC087280.2, AC087289.2, AC087386.1, AC087388.1, AC087500.2,
AC087623.2, AC087752.3, AC090360.1, AC090409.1, AC090515.5, AC090527.3, AC090607.5, AC090617.1, AC090630.1, AC090844.2, AC090912.1, AC090983.1, AC091045.1, AC091133.1, AC091133.3, AC091173.1, AC091212.1, AC091271.1, AC091564.2, AC091564.6, AC091588.1, AC091965.1, AC092070.1, AC092071.1, AC092117.1,
AC092119.3, AC092120.1, AC092140.1, AC092143.2, AC092171.4, AC092279.1, AC092295.1, AC092431.1, AC092468.1, AC092675.2, AC092807.2, AC092807.3, AC092839.2, AC092849.2, AC092944.1, AC092953.2, AC093010.2, AC093072.1, AC093249.2, AC093484.2, AC093484.4, AC093503.1, AC093503.2, AC093512.1, AC093620.1,
AC093627.3, AC093677.2, AC093732.1, AC093821.1, AC093865.1, AC093904.1, AC093904.4, AC093916.1, AC094104.2, AC095057.2, AC096536.2, AC096577.1, AC096649.1, AC096677.2, AC096920.1, AC097065.2, AC097358.2, AC097372.1, AC097532.2, AC097639.1, AC097724.1, AC098614.1, AC098850.2, AC098934.4, AC099343.2,
AC099508.1, AC099509.2, AC099524.1, AC099811.5, AC100778.2, AC100778.3, AC100793.2, AC100797.1, AC100835.1, AC102941.1, AC103591.3, AC103702.1, AC103724.3, AC103739.1, AC103952.1, AC104071.1, AC104116.1, AC104123.1, AC104184.1, AC104187.1, AC104461.1, AC104472.1, AC104506.1, AC104521.1, AC104534.1,
AC104564.2, AC104564.3, AC104662.2, AC104695.3, AC104695.4, AC104984.2, AC104984.5, AC104985.1, AC105020.6, AC105137.2, AC105180.1, AC105219.2, AC106028.2, AC106028.4, AC106052.1, AC106739.1, AC106820.4, AC106864.1, AC106875.2, AC106886.3, AC107072.1, AC107294.1, AC107308.1, AC107952.2, AC107973.1,
AC108002.1, AC108058.1, AC108134.2, AC108142.1, AC108693.2, AC108863.2, AC110285.5, AC110285.6, AC110769.1, AC110769.2, AC112236.2, AC112491.1, AC112721.2, AC112907.1, AC112907.3, AC113194.1, AC114271.1, AC114488.3, AC114803.1, AC114939.1, AC114956.1, AC114956.3, AC115618.1, AC116021.1, AC116351.2,
AC116609.2, AC116667.1, AC117383.1, AC117394.2, AC118553.1, AC118755.2, AC119427.1, AC119677.1, AC120024.1, AC120498.9, AC121338.2, AC121757.1, AC121761.2, AC123023.1, AC124057.1, AC125494.1, AC125807.2, AC126175.2, AC126177.3, AC126763.1, AC126768.1, AC126768.2, AC127002.2, AC128687.2, AC129492.2,
AC129510.1, AC130343.2, AC131009.3, AC131159.1, AC131235.3, AC131971.1, AC132872.1, AC133550.3, AC133552.5, AC134043.2, AC134349.1, AC134682.1, AC134772.1, AC135048.2, AC135048.3, AC135050.5, AC135178.4, AC135279.4, AC136475.3, AC136475.5, AC137590.2, AC137630.3, AC137834.2, AC137932.3, AC138207.4,
AC138305.2, AC138393.3, AC138466.1, AC138811.1, AC139149.1, AC139530.1, AC139887.3, AC142472.1, AC144450.1, AC145285.3, AC145285.6, AC147067.1, AC211476.2, AC231533.1, AC233728.1, AC233992.1, AC233992.3, AC234772.2, AC239799.1, AC239868.3, AC242426.2, AC242426.3, AC242988.1, AC243571.2, AC243585.2,
AC243654.3, AC243829.1, AC243960.3, AC243965.2, AC244517.1, AC245014.3, AC245052.1, AC245140.2, AC245884.9, AC254629.1, AC254633.1, ACAA1, ACAA2, ACAA2P1, ACACA, ACACB, ACAD10, ACAD11, ACAD8, ACAD9, ACADL, ACADM, ACADSB, ACADVL, ACAN,
ACAP2, ACAP3, ACAT1, ACAT2, ACBD3, ACBD4, ACBD5, ACBD7, ACCS, ACD, ACER2, ACIN1, ACKR2, ACLY, ACO2, ACOT1, ACOT11, ACOT12, ACOT13, ACOT2, ACOT7, ACOT8, ACOT9, ACOX1, ACOX3,
ACOXL, ACP1, ACP2, ACP3, ACP6, ACSF2, ACSF3, ACSL3, ACSM3, ACSS2, ACSS3, ACTA2, ACTB, ACTG1, ACTG1P19, ACTG1P25, ACTL6A, ACTMAP, ACTN1, ACTN1-DT, ACTN3, ACTN4, ACTR1A, ACTR1B, ACTR2,
ACTR3, ACTR3-AS1, ACTR3C, ACTR5, ACTR6, ACTR8, ACTRT3, ACVR1, ACVR1C, ACVR2A, ACVR2B, ACVR2B-AS1, ACVRL1, ACY1, ACYP1, ACYP2, AD000671.3, ADA, ADA2, ADAM10, ADAM11, ADAM15, ADAM17, ADAM18, ADAM19,
ADAM22, ADAM28, ADAM29, ADAM33, ADAM9, ADAMTS1, ADAMTS10, ADAMTS14, ADAMTS15, ADAMTS16, ADAMTS16-DT, ADAMTS17, ADAMTS18, ADAMTS19, ADAMTS2, ADAMTS20, ADAMTS3, ADAMTS4, ADAMTS5, ADAMTS6, ADAMTS7, ADAMTS9, ADAMTSL1, ADAMTSL3, ADAMTSL4,
ADAMTSL5, ADAP2, ADAR, ADARB1, ADAT1, ADAT2, ADAT3, ADCK2, ADCK5, ADCY1, ADCY10P1, ADCY2, ADCY3, ADCY4, ADCY6, ADCY6-DT, ADCY7, ADCY8, ADCY9, ADCYAP1, ADD1, ADD2, ADD3, ADD3-AS1, ADGRA2,
ADGRA3, ADGRA3P1, ADGRB2, ADGRB3, ADGRD2, ADGRE2, ADGRE3, ADGRE5, ADGRF3, ADGRG1, ADGRG2, ADGRG4, ADGRG6, ADGRL1-AS1, ADGRL2, ADGRL3, ADGRL4, ADGRV1, ADH5, ADHFE1, ADI1, ADIPOR1, ADIPOR2, ADISSP, ADK,
ADM, ADM2, ADM5, ADNP, ADNP-AS1, ADNP2, ADO, ADORA1, ADORA2A, ADPGK, ADPGK-AS1, ADPRH, ADPRHL1, ADPRM, ADPRS, ADRA1A, ADRA2A, ADRB1, ADRM1, ADSL, ADSS2, AEBP2, AEN, AF106564.1, AF111167.1,
AF129075.2, AF129408.1, AF131216.4, AF213884.3, AFDN, AFF1, AFF3, AFF4, AFF4-DT, AFG1L, AFG2A, AFG2B, AFG3L1P, AFG3L2, AFMID, AFTPH, AGA, AGAP1, AGAP2, AGAP3, AGBL5, AGBL5-AS1, AGFG1, AGFG2, AGGF1,
AGK, AGK-DT, AGL, AGO1, AGO3, AGPAT1, AGPAT2, AGPAT3, AGPAT4, AGPAT5, AGPS, AGPS-DT, AGR2, AGTPBP1, AGTRAP, AHCTF1, AHCY, AHCYL1, AHCYL2, AHDC1, AHI1, AHI1-DT, AHNAK, AHNAK2, AHRR,
AHSA1, AHSA2P, AIDA, AIDAP2, AIF1, AIF1L, AIFM1, AIFM3, AIG1, AIM2, AIMP1, AIMP2, AIP, AIRIM, AJ003147.1, AJUBA, AK1, AK2, AK3, AK4, AK5, AK6, AK7, AK9, AKAIN1,
AKAP1, AKAP1-DT, AKAP10, AKAP11, AKAP12, AKAP13, AKAP17A, AKAP19, AKAP2, AKAP3, AKAP5, AKAP6, AKAP7, AKAP8, AKAP8L, AKAP9, AKIP1, AKIRIN1, AKIRIN2, AKNAD1, AKR1A1, AKR1C1, AKR1C3, AKR1D1, AKR1E2,
AKR7A2, AKT1, AKT1S1, AKT2, AKT3, AKTIP, AL008635.1, AL009181.1, AL020996.1, AL020997.2, AL020997.3, AL021578.1, AL021878.2, AL022100.2, AL022313.2, AL023803.3, AL023806.1, AL023881.1, AL031123.2, AL031432.3, AL031587.2, AL031593.1, AL031600.3, AL031665.2, AL031666.3,
AL031710.2, AL031848.2, AL031963.1, AL031985.3, AL033379.1, AL033528.2, AL034374.1, AL034428.1, AL034548.1, AL035404.2, AL049597.2, AL049780.2, AL049796.1, AL049836.2, AL049870.3, AL049874.3, AL050403.2, AL078612.1, AL080276.2, AL096828.1, AL109614.1, AL109811.4, AL109976.1, AL110115.2, AL117332.1,
AL117335.1, AL117378.1, AL118522.1, AL118558.3, AL121672.1, AL121761.1, AL121772.2, AL121820.2, AL121852.1, AL121890.5, AL121906.1, AL121906.2, AL121944.1, AL122023.1, AL132857.1, AL133268.3, AL133304.3, AL133346.1, AL133387.1, AL133396.2, AL133410.2, AL133520.1, AL135905.1, AL136090.1, AL136115.2,
AL136131.3, AL136172.1, AL136295.2, AL136295.7, AL136301.1, AL136309.4, AL136982.7, AL137009.1, AL137026.1, AL137060.3, AL137076.1, AL137784.2, AL137798.1, AL137802.2, AL137856.1, AL138762.1, AL138767.1, AL138831.1, AL138831.2, AL138885.2, AL138963.4, AL138966.2, AL138995.1, AL139021.1, AL139099.4,
AL139123.1, AL139130.1, AL139246.5, AL139286.2, AL139288.1, AL139412.1, AL139424.1, AL139807.1, AL157392.3, AL157400.5, AL157813.1, AL157888.1, AL157904.1, AL157944.1, AL158151.3, AL158152.2, AL158211.3, AL158832.1, AL158835.2, AL159153.1, AL160004.1, AL160006.1, AL160291.1, AL160313.1, AL160408.2,
AL161421.1, AL161669.3, AL161729.1, AL161729.2, AL161756.1, AL161772.1, AL161785.2, AL161785.3, AL161937.1, AL162171.1, AL162231.2, AL162258.2, AL162274.1, AL162311.3, AL162386.2, AL162412.1, AL162497.1, AL162591.2, AL353593.1, AL353622.2, AL353651.1, AL353708.1, AL353708.3, AL353771.1, AL353803.4,
AL354726.1, AL354811.1, AL354824.1, AL354892.1, AL354919.2, AL355001.2, AL355075.4, AL355472.2, AL355490.2, AL356019.1, AL356055.1, AL356441.1, AL356488.2, AL356859.1, AL357033.1, AL357033.3, AL357078.1, AL357140.2, AL357314.1, AL357832.1, AL357873.1, AL358072.1, AL358472.4, AL358473.1, AL358781.1,
AL358933.1, AL359182.1, AL359258.2, AL359317.1, AL359397.1, AL359636.1, AL359643.2, AL359710.1, AL359711.2, AL359878.1, AL360012.1, AL360182.2, AL360268.1, AL360270.3, AL365181.4, AL365436.2, AL390294.1, AL390774.2, AL390866.1, AL391069.3, AL391097.1, AL391335.1, AL391834.2, AL392046.1, AL392086.1,
AL392172.1, AL442128.2, AL445237.1, AL445307.1, AL445584.2, AL445685.1, AL449423.1, AL450344.3, AL450345.1, AL450468.1, AL451007.2, AL451085.1, AL499627.2, AL512288.1, AL512380.2, AL512408.1, AL512598.1, AL512604.3, AL512625.2, AL513285.1, AL513314.1, AL513320.1, AL583722.1, AL589990.1, AL590068.1,
AL590705.1, AL590714.1, AL590787.1, AL591845.1, AL592166.1, AL592295.4, AL592301.1, AL592430.2, AL592494.2, AL596087.3, AL596094.1, AL603756.1, AL606760.2, AL606970.2, AL627171.1, AL645608.1, AL645608.4, AL645608.8, AL645939.4, AL645941.1, AL645941.3, AL662797.1, AL662844.4, AL691403.2, AL691432.2,
AL691482.3, AL731577.2, AL732292.2, AL732314.6, ALAD, ALCAM, ALDH18A1, ALDH1A2, ALDH1A3, ALDH1A3-AS1, ALDH1B1, ALDH1L1, ALDH2, ALDH3A2, ALDH3B1, ALDH4A1, ALDH5A1, ALDH6A1, ALDH7A1, ALDOA, ALG1, ALG10, ALG10B, ALG11, ALG12,
ALG13, ALG14, ALG1L10P, ALG1L2, ALG1L9P, ALG2, ALG3, ALG5, ALG8, ALG9, ALKAL1, ALKAL2, ALKBH1, ALKBH2, ALKBH4, ALKBH5, ALKBH6, ALKBH7, ALKBH8, ALMS1, ALOX12B, ALOX15, ALOX5, ALOXE3, ALPK1,
ALPK2, ALPL, ALS2, ALS2CL, ALX1, ALX4, ALYREF, AMACR, AMBRA1, AMD1, AMDHD1, AMDHD2, AMFR, AMIGO2, AMMECR1, AMMECR1L, AMN, AMN1, AMN1-AS1, AMOTL1, AMOTL2, AMPD2, AMPD3, AMT, AMZ2,
AMZ2P1, ANAPC1, ANAPC10, ANAPC11, ANAPC13, ANAPC15, ANAPC16, ANAPC2, ANAPC4, ANAPC5, ANAPC7, ANG, ANGEL1, ANGEL2, ANGPT1, ANGPTL4, ANGPTL6, ANGPTL7, ANK1, ANK2, ANK3, ANKAR, ANKEF1, ANKFY1, ANKH,
ANKHD1, ANKHD1-DT, ANKHD1-EIF4EBP3, ANKIB1, ANKLE2, ANKMY1, ANKMY2, ANKRA2, ANKRD10, ANKRD11, ANKRD11-AS2, ANKRD11-AS3, ANKRD12, ANKRD13A, ANKRD13B, ANKRD13C, ANKRD13C-DT, ANKRD13D, ANKRD16, ANKRD17, ANKRD17-DT, ANKRD18B, ANKRD20A11P, ANKRD20A8P, ANKRD23,
ANKRD24, ANKRD27, ANKRD28, ANKRD29, ANKRD31, ANKRD33B, ANKRD34A, ANKRD34B, ANKRD36, ANKRD36B, ANKRD36C, ANKRD37, ANKRD39, ANKRD40, ANKRD42, ANKRD42-DT, ANKRD44, ANKRD46, ANKRD49, ANKRD49P2, ANKRD50, ANKRD52, ANKRD53, ANKRD54, ANKRD55,
ANKRD55-AS1, ANKRD60, ANKRD62P1, ANKRD63, ANKRD9, ANKS1A, ANKS1B, ANKS3, ANKS6, ANKZF1, ANLN, ANO1, ANO10, ANO2, ANO6, ANO7, ANO8, ANO9, ANP32A, ANP32AP1, ANP32B, ANP32E, ANTKMT, ANTXR1, ANTXR2,
ANXA11, ANXA2, ANXA2R, ANXA2R-AS1, ANXA3, ANXA4, ANXA5, ANXA9, AOAH, AOPEP, AOX1, AP000254.2, AP000282.1, AP000350.5, AP000365.1, AP000402.1, AP000426.1, AP000547.3, AP000640.1, AP000692.2, AP000781.1, AP000873.3, AP000879.2, AP000892.1, AP000894.4,
AP000897.1, AP000911.1, AP000936.1, AP000941.1, AP000942.2, AP001021.2, AP001063.1, AP001107.3, AP001107.5, AP001160.2, AP001160.3, AP001172.1, AP001172.2, AP001178.1, AP001178.3, AP001267.1, AP001267.2, AP001267.4, AP001269.4, AP001350.1, AP001363.2, AP001372.1, AP001412.1, AP001432.1, AP001437.1,
AP001453.2, AP001496.2, AP001619.1, AP002433.1, AP002478.2, AP002770.1, AP002815.1, AP002856.1, AP003064.2, AP003068.1, AP003117.2, AP003119.1, AP003306.2, AP003419.2, AP003419.3, AP003476.1, AP003550.1, AP003555.2, AP003680.1, AP003717.1, AP004609.1, AP004609.3, AP005131.3, AP005137.2, AP005264.3,
AP005329.3, AP005432.2, AP006287.2, AP006621.1, AP006621.4, AP1AR, AP1B1, AP1G1, AP1G2, AP1M1, AP1S2, AP1S3, AP2A1, AP2A2, AP2B1, AP2M1, AP2S1, AP3B1, AP3B2, AP3D1, AP3M1, AP3M2, AP3S1, AP3S2, AP4B1,
AP4E1, AP4M1, AP4S1, AP5B1, AP5M1, AP5S1, AP5Z1, APAF1, APBA1, APBA2, APBA3, APBB1, APBB1IP, APBB2, APBB3, APC, APC2, APCDD1, APEH, APEX1, APEX2, APH1A, APH1B, API5, APIP,
APLF, APLP2, APMAP, APOB, APOBEC3C, APOBEC3D, APOBEC3G, APOBEC3H, APOD, APOE, APOLD1, APOLTP, APOM, APOO, APP, APP-DT, APPBP2, APPL1, APPL2, APRT, APTR, APTX, AQP3, AQP4, AQP5,
AQP7, AQR, AR, ARAP1, ARAP2, ARAP2-AS1, ARAP3, ARB2A, ARCN1, AREG, AREL1, ARF1, ARF3, ARF4, ARF5, ARF6, ARFGAP1, ARFGAP2, ARFGEF1, ARFGEF1-DT, ARFGEF2, ARFGEF3, ARFIP1, ARFIP2, ARFRP1,
ARG2, ARGLU1, ARHGAP1, ARHGAP10, ARHGAP11A, ARHGAP11B-DT, ARHGAP12, ARHGAP17, ARHGAP18, ARHGAP19, ARHGAP21, ARHGAP22, ARHGAP23, ARHGAP24, ARHGAP26, ARHGAP27, ARHGAP28, ARHGAP29-AS1, ARHGAP31, ARHGAP31-AS1, ARHGAP32, ARHGAP39, ARHGAP4, ARHGAP42, ARHGAP44,
ARHGAP45, ARHGAP5, ARHGAP6, ARHGAP8, ARHGAP9, ARHGDIA, ARHGDIG, ARHGEF1, ARHGEF10, ARHGEF10L, ARHGEF11, ARHGEF12, ARHGEF17, ARHGEF17-AS1, ARHGEF19, ARHGEF2, ARHGEF2-AS2, ARHGEF25, ARHGEF26, ARHGEF26-AS1, ARHGEF28, ARHGEF3, ARHGEF37, ARHGEF39, ARHGEF40,
ARHGEF6, ARHGEF7, ARHGEF9, ARID1A, ARID1B, ARID2, ARID3B, ARID4A, ARID4B, ARID5A, ARID5B, ARIH1, ARIH2, ARIH2OS, ARK2N, ARL1, ARL10, ARL13B, ARL15, ARL16, ARL2, ARL2-SNX15, ARL2BP, ARL3, ARL4A,
ARL4C, ARL5A, ARL5B, ARL6, ARL6IP1, ARL6IP4, ARL6IP5, ARL6IP6, ARL8A, ARL8B, ARL9, ARLN, ARMC1, ARMC10, ARMC5, ARMC6, ARMC7, ARMC8, ARMC9, ARMCX3, ARMCX4, ARMCX5, ARMH3, ARMH4, ARNT,
ARPC1A, ARPC1B, ARPC2, ARPC3, ARPC4, ARPC4-TTLL3, ARPC5, ARPC5L, ARPIN, ARPIN-AP3S2, ARPP19, ARPP21, ARRB1, ARRB2, ARRDC1, ARRDC1-AS1, ARRDC2, ARRDC3, ARRDC3-AS1, ARRDC4, ARSA, ARSB, ARSD, ARSG, ARSJ,
ARSK, ARV1, ARVCF, ARX, AS3MT, ASAH1, ASAP1, ASAP2, ASAP3, ASB1, ASB13, ASB15, ASB15-AS1, ASB16-AS1, ASB2, ASB4, ASB6, ASB7, ASB8, ASCC1, ASCC2, ASCC3, ASCL1, ASF1A, ASF1B,
ASGR1, ASH1L, ASH2L, ASIC2, ASIC3, ASIC4, ASL, ASNS, ASPH, ASPHD1, ASPHD2, ASPNAT, ASPSCR1, ASS1, ASS1P10, ASTE1, ASTILCS, ASTN1, ASTN2, ASXL1, ASXL2, ASXL3, ASZ1, ATAD1, ATAD2,
ATAD2B, ATAD3A, ATAD3B, ATAD5, ATAT1, ATE1, ATF1, ATF2, ATF3, ATF4, ATF5, ATF6, ATF6-DT, ATF6B, ATF7, ATF7-NPFF, ATF7IP, ATF7IP2, ATG10, ATG101, ATG12, ATG13, ATG14, ATG16L1, ATG16L2,
ATG2A, ATG2B, ATG3, ATG4A, ATG4B, ATG4C, ATG4D, ATG5, ATG7, ATG9A, ATG9B, ATIC, ATL1, ATL2, ATL3, ATM, ATMIN, ATN1, ATOH8, ATOSA, ATOSB, ATOX1, ATP10A, ATP10D, ATP11A,
ATP11C, ATP13A1, ATP13A2, ATP13A3, ATP13A4, ATP1A1, ATP1A1-AS1, ATP1A2, ATP1A3, ATP1B1, ATP1B2, ATP1B3, ATP1B4, ATP23, ATP2A1, ATP2A2, ATP2A3, ATP2B1, ATP2B1-AS1, ATP2C1, ATP2C2, ATP5F1A, ATP5F1B, ATP5F1C, ATP5F1D,
ATP5F1E, ATP5IF1, ATP5MC1, ATP5MC2, ATP5ME, ATP5MG, ATP5MGP3, ATP5MK, ATP5PB, ATP5PD, ATP5PF, ATP5PO, ATP6AP1, ATP6AP1-DT, ATP6V0A1, ATP6V0B, ATP6V0C, ATP6V0D1, ATP6V0D1-DT, ATP6V0E1, ATP6V0E2, ATP6V0E2-AS1, ATP6V1A, ATP6V1C1, ATP6V1C2,
ATP6V1D, ATP6V1E1, ATP6V1E2, ATP6V1G1, ATP6V1G2, ATP6V1G2-DDX39B, ATP6V1H, ATP7B, ATP8A1, ATP8B1, ATP8B1-AS1, ATP8B2, ATP8B3, ATP8B4, ATP8B4-AS1, ATP9A, ATP9B, ATPAF1, ATPAF2, ATPSCKMT, ATR, ATRAID, ATRN, ATRNL1, ATRX,
ATXN1, ATXN1L, ATXN2, ATXN2-AS, ATXN2L, ATXN7, ATXN7L1, ATXN7L3, ATXN7L3-AS1, ATXN7L3B, AUH, AUNIP, AUP1, AURKA, AURKAIP1, AURKB, AURKBP1, AURKC, AUTS2, AVL9, AVPI1, AVPR1A, AVPR1B, AVPR1B-DT, AXDND1,
AXIN1, AXIN2, AXL, AZGP1P1, AZI2, AZIN1, AZIN2, AZU1, B2M, B3GALNT1, B3GALNT2, B3GALT1-AS1, B3GALT4, B3GALT5-AS1, B3GALT6, B3GALT9, B3GAT2, B3GNT2, B3GNT4, B3GNT5, B4GALNT1, B4GALNT2, B4GALNT4, B4GALT1, B4GALT1-AS1,
B4GALT2, B4GALT3, B4GALT4, B4GALT5, B4GALT6, B4GALT7, B4GAT1, B4GAT1-DT, B9D1, B9D2, BAALC, BABAM1, BABAM2, BACC1, BACE1, BACH2, BAD, BAG1, BAG4, BAG5, BAG6, BAHCC1, BAHD1, BAIAP2, BAIAP2-DT,
BAIAP2L1, BAIAP3, BAMBI, BANCR, BANF1, BANP, BAP1, BARD1, BARHL1, BARHL2, BARX1, BARX2, BASP1, BASP1-AS1, BATF3, BAX, BAZ1A, BAZ1A-AS1, BAZ1B, BAZ2A, BAZ2B, BAZ2B-AS1, BBC3, BBIP1, BBLN,
BBOF1, BBOX1-AS1, BBS1, BBS10, BBS12, BBS2, BBS4, BBS5, BBS7-DT, BBS9, BBX, BCAM, BCAP29, BCAP31, BCAR1, BCAR3, BCAS2, BCAS3, BCAS4, BCAT1, BCAT2, BCCIP, BCDIN3D, BCKDHA, BCKDK,
BCL10, BCL11A, BCL11B, BCL2, BCL2L1, BCL2L11, BCL2L12, BCL2L13, BCL2L14, BCL2L2, BCL2L2-PABPN1, BCL3, BCL6, BCL6B, BCL7A, BCL7B, BCL7C, BCL9, BCL9L, BCLAF1, BCOR, BCORL1, BCR, BCRP2, BCRP8,
BCS1L, BDH1, BDKRB2, BDNF, BDNF-AS, BEAN1, BECN1, BEND3, BEND4, BEND6, BEND7, BEST1, BEST3, BET1L, BEX3, BFAR, BFSP1, BHLHE23, BHLHE40, BHLHE40-AS1, BHLHE41, BICC1, BICD1, BICD1-AS1, BICD2,
BICDL1, BICDL2, BICRA, BICRA-AS2, BICRAL, BID, BIK, BIN1, BIRC2, BIRC3, BIRC6, BISPR, BIVM, BKGD, BLCAP, BLK, BLM, BLMH, BLNK, BLOC1S1, BLOC1S2, BLOC1S3, BLOC1S4, BLOC1S6, BLTP2,
BLTP3A, BLTP3B-DT, BLZF1, BMAL1, BMAL2, BMERB1, BMF, BMI1, BMP1, BMP2K, BMP2K-DT, BMP4, BMP6, BMP7, BMP8B, BMPER, BMPR1A, BMPR1B, BMPR2, BMS1, BMS1P1, BMS1P4, BMS1P4-AGAP5, BNC1, BNC2,
BNC2-AS1, BNIP1, BNIP2, BNIP3, BNIP3L, BOC, BOD1, BOD1L1, BOLA1, BOLA3, BOLA3-DT, BOP1, BORA, BORCS5, BORCS7, BORCS8, BPGM, BPHL, BPNT1, BPNT2, BPTF, BRAP, BRAT1, BRCA1, BRCA2,
BRCC3, BRD1, BRD10, BRD2, BRD3, BRD4, BRD7P5, BRD8, BRD9, BRF1, BRF2, BRI3, BRI3BP, BRINP2, BRINP3, BRINP3-DT, BRIX1, BRK1, BRME1, BRMS1, BROX, BRPF1, BRPF3, BRSK1, BRSK2,
BRWD1, BRWD3, BSCL2, BSDC1, BSG, BSN, BSN-DT, BST2, BTAF1, BTBD1, BTBD10, BTBD19, BTBD3, BTBD6, BTBD7, BTBD8, BTBD9, BTD, BTF3, BTF3L4, BTG1, BTG2, BTG2-DT, BTG3, BTG3-AS1,
BTK, BTN2A1, BTN2A3P, BTNL12P, BTNL9, BTRC, BUB1, BUB3, BUD13, BUD13-DT, BUD23, BUD31, BX284668.6, BX323046.1, BYSL, BZW1, BZW1-AS1, BZW2, C10orf105, C10orf143, C10orf55, C10orf71, C10orf88, C10orf90, C10orf95-AS1,
C11orf21, C11orf24, C11orf52, C11orf58, C11orf68, C11orf71, C11orf91, C11orf98, C12orf43, C12orf56, C12orf57, C12orf60, C12orf74, C12orf75, C12orf76, C14orf119, C14orf132, C14orf39, C14orf93, C15orf40, C15orf61, C16orf46, C16orf86, C16orf89, C16orf95,
C16orf95-DT, C17orf100, C17orf113, C17orf114, C17orf58, C17orf67, C17orf75, C18orf32, C18orf54, C19orf12, C19orf25, C19orf33, C19orf38, C19orf44, C19orf47, C19orf48P, C19orf53, C19orf73, C19orf81, C1D, C1GALT1, C1GALT1C1, C1orf122, C1orf159, C1orf167,
C1orf174, C1orf198, C1orf21, C1orf21-DT, C1orf216, C1orf220, C1orf35, C1orf50, C1orf52, C1orf53, C1orf54, C1orf56, C1orf74, C1QBP, C1QL3, C1QTNF6, C1QTNF9B, C1RL, C1RL-AS1, C1S, C2, C20orf144, C20orf96, C21orf58, C21orf91,
C22orf23, C22orf39, C22orf42, C22orf46P, C2CD2, C2CD2L, C2CD3, C2CD5, C2orf15, C2orf42, C2orf68, C2orf76, C2orf80, C2orf92, C3orf38, C3orf62, C3orf70, C3orf80, C3orf85, C4orf33, C4orf36, C4orf46, C4orf51, C5AR1, C5orf15,
C5orf22, C5orf24, C5orf34, C5orf47, C5orf52, C6, C6orf120, C6orf132, C6orf136, C6orf141, C6orf52, C6orf58, C6orf62, C7orf25, C8G, C8orf33, C8orf34-AS1, C8orf44, C8orf48, C8orf58, C8orf76, C8orf82, C8orf88, C9, C9orf163,
C9orf43, C9orf72, C9orf78, C9orf85, CA1, CA11, CA12, CA13, CA14, CA3, CA4, CA5B, CA5BP1, CA7, CA8, CAAP1, CAB39, CAB39L, CABIN1, CABLES1, CABLES2, CABP1-DT, CABP2, CABP4, CABYR,
CACHD1, CACNA1A, CACNA1D, CACNA1E, CACNA1F, CACNA1G, CACNA1G-AS1, CACNA2D1, CACNA2D4, CACNB1, CACNB2, CACNB3, CACNB4, CACNG7, CACNG8, CACTIN, CACUL1, CACYBP, CAD, CADM1, CADM2, CADM3, CADPS, CADPS2, CAGE1,
CALB1, CALCA, CALCOCO1, CALCOCO2, CALD1, CALHM5, CALHM6, CALM1, CALM2, CALM3, CALN1, CALR, CALU, CALY, CAMK2A, CAMK2D, CAMK2N1, CAMK2N2, CAMK4, CAMKK2, CAMKMT, CAMLG, CAMSAP1, CAMSAP2, CAMTA1,
CAMTA2, CAND1, CAND2, CANT1, CANX, CAP1, CAP1P2, CAP2, CAPG, CAPN1, CAPN1-AS1, CAPN10, CAPN15, CAPN5, CAPN6, CAPNS1, CAPRIN1, CAPRIN2, CAPS2, CAPZA1, CAPZA2, CAPZB, CARD10, CARD19, CARD6,
CARD8-AS1, CARF, CARHSP1, CARHSP1-DT, CARM1, CARMIL1, CARMIL2, CARNMT1, CARNS1, CARS1, CARS2, CARTPT, CASC11, CASC2, CASC3, CASC9, CASD1, CASK, CASKIN2, CASP10, CASP2, CASP3, CASP4, CASP6, CASP7,
CASP8, CASP8AP2, CASP9, CASR, CAST, CASTOR1, CASTOR3P, CAT, CATIP-AS1, CATSPER2P1, CATSPERD, CATSPERG, CAV1, CAV2, CAV2-DT, CAVIN3, CBARP, CBFA2T3, CBFB, CBL, CBLL1, CBLL1-AS1, CBLN2, CBLN3, CBR3-AS1,
CBR4, CBX1, CBX2, CBX3, CBX3P2, CBX4, CBX5, CBX6, CBX7, CBX8, CBY1, CBY2, CC2D1A, CC2D2A, CC2D2B, CCAR1, CCAR2, CCDC102A, CCDC102B, CCDC106, CCDC107, CCDC110, CCDC112, CCDC117, CCDC12,
CCDC120, CCDC121, CCDC122, CCDC124, CCDC126, CCDC127, CCDC13, CCDC134, CCDC136, CCDC137, CCDC138, CCDC142, CCDC144NL, CCDC146, CCDC148, CCDC15, CCDC154, CCDC157, CCDC159, CCDC162P, CCDC163, CCDC167, CCDC169, CCDC169-SOHLH2, CCDC170,
CCDC171, CCDC172, CCDC174, CCDC177, CCDC18, CCDC181, CCDC183, CCDC183-AS1, CCDC184, CCDC186, CCDC187, CCDC191, CCDC24, CCDC25, CCDC28A, CCDC28A-AS1, CCDC28B, CCDC3, CCDC32, CCDC34, CCDC38, CCDC39-AS1, CCDC40, CCDC43, CCDC47,
CCDC51, CCDC57, CCDC59, CCDC6, CCDC61, CCDC66, CCDC69, CCDC7, CCDC71, CCDC71L, CCDC77, CCDC78, CCDC8, CCDC82, CCDC83, CCDC85A, CCDC85B, CCDC85C, CCDC86, CCDC88A, CCDC88B, CCDC88C, CCDC88C-DT, CCDC9, CCDC90B,
CCDC91, CCDC92, CCDC92B, CCDC93, CCDC97, CCDC9B, CCHCR1, CCKBR, CCL21, CCL24, CCL27, CCL7, CCM2, CCM2L, CCN1, CCN3, CCNA1, CCNB1, CCNB1IP1, CCNB2, CCNB3, CCNC, CCND1, CCND2, CCND2-AS1,
CCND3, CCNDBP1, CCNE1, CCNE2, CCNF, CCNG1, CCNG2, CCNH, CCNI, CCNI2, CCNJL, CCNK, CCNL1, CCNL2, CCNO, CCNO-DT, CCNQ, CCNT1, CCNT2, CCNY, CCNYL1, CCNYL2, CCNYL7, CCPG1, CCR10,
CCR5AS, CCRL2, CCSAP, CCSER2, CCT2, CCT3, CCT4, CCT5, CCT6A, CCT6B, CCT6P1, CCT7, CCT8, CCZ1P1, CD101-AS1, CD109, CD109-AS1, CD151, CD164, CD19, CD200, CD22, CD24, CD244, CD248,
CD27-AS1, CD276, CD2AP, CD2BP2, CD33, CD37, CD4, CD44, CD46, CD46P1, CD47, CD53, CD55, CD59, CD63, CD63-AS1, CD68, CD74, CD81, CD81-AS1, CD82, CD83, CD83P1, CD8B2, CD9,
CD99, CD99L2, CD99P1, CDADC1, CDC123, CDC14A, CDC14B, CDC16, CDC20, CDC20-DT, CDC20B, CDC23, CDC25A, CDC25B, CDC25C, CDC26, CDC27, CDC34, CDC37, CDC37L1, CDC37L1-DT, CDC40, CDC42, CDC42BPA, CDC42BPG
